GO term: vitamin B6 metabolic process
Species: Gallus gallus
Database: Gene Ontology annotations
Description: The chemical reactions and pathways involving any of the vitamin B6 compounds: pyridoxal, pyridoxamine and pyridoxine and the active form, pyridoxal phosphate.
Identifier: GO:0042816
Synonyms: vitamin B6 metabolism
Parent terms: is a vitamin metabolic process; is a pyridine-containing compound metabolic process
Child terms with annotated genes: pyridoxine metabolic process (1); vitamin B6 biosynthetic process (2); vitamin B6 catabolic process (1); pyridoxal 5'-phosphate metabolic process (4)
Aspect: biological process
Evidence codes: IBA biological aspect of ancestor; IEA electronic annotation

Genes annotated directly (3):
- PDXK (pyridoxal (pyridoxine, vitamin B6) kinase): involved in, IEA
- PNPO (pyridoxamine 5'-phosphate oxidase): involved in, IEA
- PROSC (proline synthetase cotranscribed homolog (bacterial)): involved in, IBA

Further genes annotated to more specific terms (2):
- PDXP (pyridoxal phosphatase)
- ALPL (alkaline phosphatase, biomineralization associated)
